Gene list: GNG11
Species: Homo sapiens
Database: Harmonizome dataset Pathway Commons Protein-Protein Interactions
Description: guanine nucleotide binding protein (G protein), gamma 11. This gene is a member of the guanine nucleotide-binding protein (G protein) gamma family and encodes a lipid-anchored, cell membrane protein. As a member of the heterotrimeric G protein complex, this protein plays a role in this transmembrane signaling system. This protein is also subject to carboxyl-terminal processing. Decreased expression of this gene is associated with splenic marginal zone lymphomas. [provided by RefSeq, Jul 2008] (NCBI Entrez Gene Database, 2791)
Link: http://www.ncbi.nlm.nih.gov/gene/2791
Set type: interacting protein
Association: protein-protein associations from low-throughput or high-throughput protein-protein interaction data
Measurement: association by data aggregation

Genes (143):
GRB2, SNAP25, OPN1LW, CACNA1A, OPN1MW, VAV3, CACNB3, MYO18A, SYK, WASF2, FGF2, SMURF1, CUX1, IGLC6, FGF19, GNG12, FGF7, FGFR4, FGF10, GNG13, TRIM24, CYFIP2, ZHX1, VAV2, OPN5,
CD28, FCGR2A, CACNA1B, PLCG1, CD86, CACNA1D, GNB3, CACNA2D2, TEC, RHO, BRK1, LCP2, CNTRL, GCG, ITK, GRAP2, SNAP29, FGFR1, RHOA, FGF9, GNGT1, ABI2, FGF22, CD80, AKT2,
GNG10, CD3G, AKT3, FGF4, IGHG3, FCGR3A, FGF17, RRH, FCGR1A, KLB, IGKC, IGHG4, FGF6, ADRA2C, IGKV1-5, IGHG2, VAMP3, AMOTL2, FGF20, AKT1, TXK, VAMP1, OPN3, RAC1, ITPR1,
BTK, PDPK1, KCNJ3, GNG3, FGF3, OPN1SW, SNAP23, LAT, GNGT2, PLCG2, IGLC1, GAB2, FGF16, IGKV4-1, ITPR3, NCKAP1, CACNA1G, GRK3, VAMP2, GAB1, CACNA1C, SHC1, LRRFIP1, WASF3, WASF1,
VAMP8, FGF5, FGFR3, LAT2, GNG4, FYN, GNB2, NME2, ADRA2A, BCR, ITPR2, IGHG1, FGFR1OP2, GNG5, GNB1, BAIAP2, IGLC3, SOS1, GRK5, CEP43, FGF23, VAV1, GNG2, CPSF6, GRK2,
CD247, ZMYM2, CACNB2, IGLC2, GCGR, GRK6, GNG8, LCK, FGFR2, RGR, KL, FGF18, FGF1, GNB4, ABI1, STX3, FGF8, GNG7
